# diencephalon development

Organism: Rattus norvegicus
Source: Gene Ontology annotations
Aspect: biological process
Evidence codes: IMP mutant phenotype; ISO sequence orthology

The process whose specific outcome is the progression of the diencephalon over time, from its formation to the mature structure. The diencephalon is the paired caudal parts of the prosencephalon from which the thalamus, hypothalamus, epithalamus and subthalamus are derived; these regions regulate autonomic, visceral and endocrine function, and process information directed to the cerebral cortex.

Genes annotated directly (3):
- Sema5a (semaphorin 5A): involved in, IMP PMID:15603739
- Six3 (SIX homeobox 3): acts upstream of or within, ISO
- Wnt1 (Wnt family member 1): acts upstream of or within, ISO

Further genes annotated to more specific terms (104):
Ptchd1, Nrp1, Gbx2, Pou4f1, Wnt4, Ubb, Kiaa0319, Gli2, Nhlh2, Slc6a3, Ghrhr, Crhr2, Prop1, Myc, Bmpr1a, Pax6, Shh, Otx1, Fgf8, Reln, Isl1, Nkx2-1, Grin3a, Fgf10, Crhr1,
Inhbb, Duox2, Ctnnb1, Gli1, Ets1, Ndnf, Gata2, Esr2, Prdm13, Cntnap2, Srd5a2, Srd5a1, Bmp4, Sema3a, Nr4a2, Pcsk1, Kdm1a, Lhx3, Sall1, Gsx1, Smo, Grin3b, Ncor1, Nrp2, Fgf2,
Ogdh, Plxna3, Aldh1a2, Bloc1s6, Rax, Aldh1a3, Creb1, Plxna1, Bax, Crh, Pou1f1, Grin1, Tbx19, Tcf7l2, Ncam1, Nog, Ghrh, Hesx1, Tal2, Otx2, Msx1, Rab3gap1, Ncoa1, Adcyap1, Wnt5a,
Arx, Bmp2, Hes1, Kif5a, Lrp6, Olig2, Pitx2, Kcnc2, Uqcrq, Pou3f2, Cdh1, Ptn, Hmga2, Cyp19a1, Zeb2, Sema3e, Nkx2-6, Hap1, Kcnc1, Drd2, Rbpj, Sox3, Foxb1, Otp, Mecp2,
Atp1a3, Sox2, Pitx1, Chrnb2

Identifier: GO:0021536
Parent terms: is a animal gross anatomical part developmental process; part of forebrain development
Child terms with annotated genes: epithalamus development (3); subthalamus development (2); globus pallidus development (4); mammillary body development (2); thalamus development (20); hypothalamus development (40); pituitary gland development (49); diencephalon morphogenesis (6); cell migration in diencephalon (1)
